# Hox cluster II (M17.1)

Organism: Homo sapiens
Source: Blood transcription modules (Li and others, 2014)

Genes (12):
- HOXA11 (homeobox A11)
- HOXA3 (homeobox A3)
- HOXA4 (homeobox A4)
- HOXA5 (homeobox A5)
- HOXB3 (homeobox B3)
- HOXB5 (homeobox B5)
- HOXB6 (homeobox B6)
- HOXB7 (homeobox B7)
- LOC404266
- PDGFD (platelet derived growth factor D)
- PRDM16 (PR/SET domain 16)
- TTR (transthyretin)
